autosomal recessive nonsyndromic hearing loss 49
Homo sapiens, GenCC gene-disease validity submissions

Identifier: MONDO:0012420

Genes (1):
- MARVELD2 (MARVEL domain containing 2): moderate (autosomal recessive, Ambry Genetics); strong (autosomal recessive, Labcorp Genetics (formerly Invitae)) PMID:251286 PMID:251408; strong (autosomal recessive, G2P) PMID:17186462 PMID:18084694; strong (autosomal recessive, PanelApp Australia) PMID:17186462 PMID:18084694
